GO term: lncRNA binding
Species: Sus scrofa
Database: Gene Ontology annotations
Description: Binding to a long noncoding RNA (lncRNA).
Identifier: GO:0106222
Synonyms: long noncoding RNA binding
Parent terms: is a RNA binding
Aspect: molecular function
Evidence codes: IEA electronic annotation

Genes annotated directly: enables, IEA (17):
ATP2A2, BRD3, CSDE1, DNMT1, DNMT3A, EEF2, HSPA8, KDM1A, LOC102165761, PDIA3, PPARGC1A, PPME1, SIRT6, SMARCA4, SUGT1, SUZ12, WDR82
